microRNA set: GUUACAU
Species: Gallus gallus
Database: miEAA, miRBase Seed family mature

microRNAs (1):
gga-miR-1559-3p
